# combined oxidative phosphorylation deficiency 41

Organism: Mus musculus
Source: Alliance of Genome Resources disease annotations
Evidence codes: IEA electronic annotation

A combined oxidative phosphorylation deficiency that has material basis in homozygous or compound heterozygous mutation in the GATB gene on chromosome 4q31.3.

Associated genes (1):
- Gatb (glutamyl-tRNA amidotransferase subunit B): implicated via orthology, IEA based on GATB (Hsa)

Identifier: DOID:0112119
Synonyms: COXPD41; GATB-RELATED CONDITION
Parent terms: is a autosomal recessive disease; is a combined oxidative phosphorylation deficiency
